# POLR2AphosphoS2 MEL cell line mm9

Organism: Mus musculus
Source: Enrichr library ENCODE TF ChIP-seq 2015
Set type: target genes near binding peaks of a transcription factor in ChIP experiments
Resource: http://genome.ucsc.edu/ENCODE/downloads.html

Genes (2000):
0610009L18Rik, 0610040B10Rik, 1110002L01Rik, 1110065P20Rik, 1700003D09Rik, 1700003F12Rik, 1700066M21Rik, 1700067K01Rik, 1700102H20Rik, 1700102P08Rik, 1700105P06Rik, 1700113A16Rik, 1700120K04Rik, 1700122O11Rik, 1700123O20Rik, 1810012K16Rik, 1810030O07Rik, 1810044D09Rik, 1810055G02Rik, 1810062G17Rik, 1810062O18Rik, 2200002D01Rik, 2310011J03Rik, 2310034G01Rik, 2310061I04Rik,
2410002F23Rik, 2510002D24Rik, 2700099C18Rik, 2810408A11Rik, 2810408I11Rik, 2900009J06Rik, 2900060B14Rik, 3110040N11Rik, 3110070M22Rik, 3300005D01Rik, 4833418N02Rik, 4833420G17Rik, 4921524J17Rik, 4921531C22Rik, 4930414N06Rik, 4930471M09Rik, 4930473A02Rik, 4930502E09Rik, 4930506C21Rik, 4930507D05Rik, 4930544D05Rik, 4930558J18Rik, 4930578M01Rik, 4930579G18Rik, 4930590J08Rik,
4931431B13Rik, 4931440J10Rik, 4931440P22Rik, 4933417D19Rik, 4933439C10Rik, 5031425E22Rik, 5033406O09Rik, 5430416N02Rik, 5730405O15Rik, 5730416F02Rik, 5730460C07Rik, 6230400D17Rik, 6530402F18Rik, 9330151L19Rik, A230020J21Rik, A230072C01Rik, A330035P11Rik, A330040F15Rik, A930015D03Rik, Aasdh, Abca3, Abcb7, Abcb8, Abcc10, Abcc4,
Abcc6, Abcd1, Abhd11, Abhd16a, Acad12, Acd, Acin1, Acot13, Acot2, Acot9, Acp1, Acrbp, Acsl4, Acsl5, Actg1, Actl10, Actl7a, Actr10, Actr8, Acy3, Adam10, Adcy4, Adh5, Adhfe1, Adk,
Afg3l2, Agbl2, Ager, Agpat1, Agtr1a, AI413582, AI506816, AI597479, AI846148, Aifm1, Aifm3, Ak7, Akap17b, Akap5, Akap8, Akap8l, Akr7a5, Akt1, Alg13, Alg9, Alkbh7, Amdhd2, Amh, Ammecr1, Anapc16,
Angel2, Ankib1, Ankle2, Ankra2, Ankrd10, Ankrd13d, Ankrd23, Ankrd49, Ankrd52, Ankrd60, Ankrd63, Ankrd9, Ano7, Antkmt, Anxa4, Anxa5, Anxa7, Aoc2, Aoc3, Ap1g2, Ap1s2, Ap3b1, Ap3m1, Ap5m1, Apex2,
Aplp2, Apoe, Apom, Aqp11, Araf, Arf1, Arf4, Arhgap35, Arhgap4, Arhgap45, Arhgef25, Arid1b, Arl15, Arl16, Arl6ip1, Arl6ip4, Arpc2, Arpc5l, Artn, Asb1, Ascc1, Asxl2, Atad1, Atad2b, Atat1,
Atf1, Atf6b, Atg4d, Atl2, Atp11c, Atp1b2, Atp1b3, Atp23, Atp5f1e, Atp6ap1, Atp6ap2, Atp6v0c, Atp6v0c-ps2, Atp6v0e, Atp6v1g2, Atrip, Atrx, Atxn2, Atxn7l3, Aurkaip1, Avil, Avpi1, Avpr2, AW209491, Axin1,
B230219D22Rik, B3galnt2, B3galt4, B3gat3, B3gnt4, B3gnt6, B3gnt9, B4galnt2, B4galt2, B4galt7, Bag2, Bag5, Bag6, Baiap2, Baiap2l2, Bak1, Bbs1, BC004004, BC023829, BC029722, BC048609, BC051226, BC056474, BC090627, Bcap29,
Bcap31, Bcl2, Bcl2l11, Bcl2l2, Bclaf1, Bclaf3, Bcorl1, Bdp1, Bid, Birc5, Birc6, Bivm, Bloc1s5, Bltp1, Bltp3a, Bmpr1a, Bnip1, Bnip3l, Bola1, Bora, Bpnt1, Brcc3, Brd2, Brd4, Bricd5,
Brpf3, Bscl2, Btbd9, Btg1, Btg3, Bysl, Bzw1, C030006K11Rik, C1d, C1galt1c1, C1qbp, C1qtnf12, C4a, C87436, C8g, Ca15, Cab39l, Cacfd1, Cacnb1, Cactin, Cage1, Cahm, Calm1, Camk1, Camk2g,
Camk2n2, Camp, Camsap1, Capn10, Capn11, Capn7, Carf, Carm1, Casc3, Cask, Cat, Catsper2, Catsperd, Cbll1, Cbln3, Cbs, Ccdc125, Ccdc137, Ccdc138, Ccdc154, Ccdc166, Ccdc24, Ccdc25, Ccdc32, Ccdc43,
Ccdc62, Ccdc71, Ccdc77, Ccer2, Ccl27a, Ccm2, Ccnb1, Ccnd3, Ccnf, Ccnl2, Ccnt1, Ccnt2, Ccnyl1, Cct3, Cd320, Cd46, Cd48, Cd68, Cd9, Cdc37l1, Cdc42se2, Cdc5l, Cdk10, Cdk13, Cdk2ap1,
Cdkl4, Cdkl5, Cdpf1, Cenatac, Cend1, Cenpi, Cep43, Cers1, Cfap141, Cfap157, Cfl1, Cgrrf1, Chchd1, Chchd5, Chd1, Chka, Chkb, Chml, Chmp7, Chrnb1, Chtf18, Ciart, Cimip2b, Cipc, Cisd3,
Clca2, Cldn15, Cldn22, Clic1, Clic3, Clk1, Clk3, Cln5, Clpp, Clptm1l, Cltc, Cmtr1, Cmya5, Cnbd2, Cnih2, Cnpy3, Coa8, Col11a2, Commd5, Comt, Cop1, Coq10a, Coro1b, Cox6a2, Cox8b,
Coxfa4l2, Cplane1, Cpt1c, Cpt2, Cptp, Crabp2, Crat, Cript, Crtap, Crygs, Cryl1, Cse1l, Csk, Csnk1d, Csnk2a1, Csnk2b, Cspg5, Csrnp2, Ctdnep1, Cth, Ctps2, Ctsl, Ctsw, Cul4b, Cul5,
Cul7, Cuta, Cyb561, Cyb5r3, Cyc1, Cyp26c1, Cyp27b1, Cyp4f16, D130020L05Rik, D130043K22Rik, D17H6S53E, D2hgdh, D330041H03Rik, D330050I16Rik, D4Ertd617e, D8Ertd738e, D930015M05Rik, Dalrd3, Daxx, Dcaf11, Dcaf5, Dcaf8, Dcakd, Dcdc2b, Dcp1a,
Ddah2, Ddhd1, Ddit4, Ddn, Ddrgk1, Ddx11, Ddx39a, Ddx3y, Ddx46, Ddx51, Ddx55, Ddx6, Deaf1, Decr2, Dedd2, Def6, Dennd11, Dennd1c, Dennd4b, Dennd6a, Derl3, Desi1, Dexi, Dhps, Dhrs11,
Dhx33, Dhx37, Dhx57, Dhx58, Dhx9, Diablo, Dkc1, Dleu2, Dap3, Dlx1, Dmac2l, Dnaaf2, Dnah10, Dnajb14, Dnajb2, Dnajc3, Dnajc4, Dnajc9, Dnase1, Dnase1l1, Dnase1l2, Dnph1, Dock9, Dok3, Gpt,
Dpf2, Dpm2, Dqx1, Dr1, Drc5, Drc8, Dus1l, Dus3l, Dusp1, Dusp2, Dusp28, Dvl2, Dxo, Dxz4, Dync1h1, Dync1li1, Dynlt1a, Dynlt1b, Dyrk1b, E130308A19Rik, E230016M11Rik, E330033B04Rik, E4f1, Ecd, Eci1,
Ecm1, Edc4, Edem2, Edf1, Eef1akmt1, Eef1e1, Efcab11, Efemp2, Efnb1, Efnb3, Ehd4, Ehmt2, Eif1ax, Eif1b, Eif2ak2, Eif2d, Eif2s3x, Eif2s3y, Eif4e2, Eipr1, Elk4, Ell, Ell3, Elmo3, Elmod3,
Elp2, Elp5, Emd, Emilin2, Eml4, Entr1, Entrep3, Ep300, Ep400, Epn1, Eps15l1, Eps8l2, Ercc6, Ergic1, Erp27, Esam, Etohd2, Etv3, Ewsr1, Exoc3, Exoc5, Exosc1, Exosc6, Ezr, F2r,
F730035M05Rik, F8a, Faap100, Fahd1, Fam107b, Fam117b, Fam120a, Fam120aos, Fam120c, Fam149b, Fam151b, Fam174c, Fam193a, Fam209, Fam3a, Fam50a, Fam89b, Fam98a, Fancd2os, Fance, Farp2, Fbxl12, Fbxl15, Fbxl17, Fbxl22,
Fbxl6, Fbxl9, Fbxo11, Fbxo22, Fbxo5, Fbxo6, Fbxw5, Fdxr, Fem1a, Fermt3, Fes, Fibp, Fkbp2, Flicr, Flna, Flot1, Flvcr1, Fmr1, Fmr1os, Fnbp1, Foxk2, Foxo4, Foxp4, Foxred1, Frat2,
Frey1, Frmd8, Fscn3, Ftl1, Ftsj1, Ftsj3, Ftx, Fundc2, Fuom, Fzr1, G530011O06Rik, G6pdx, Gabbr1, Gadd45b, Gal3st1, Gamt, Ganab, Gapdh, Gapvd1, Gart, Gas5, Gata1, Gatd3a, Gba2, Gch1,
Gdf1, Gdi1, Gdpd1, Gdpd2, Gemin6, Gfer, Gfm2, Gfpt1, Gfpt2, Ggcx, Ggnbp1, Gjc2, Gk, Glg1, Glmp, Glod5, Glt8d1, Glud1, Glul, Gm10052, Gm10336, Gm10714, Gm12250, Gm12359, Gm14379,
Gm14634, Gm15008, Gm15417, Gm15850, Gm16845, Gm16973, Gm19710, Gm1976, Gm20199, Gm21586, Gm21953, Gm2518, Gm4566, Gm5176, Gm5617, Gm5643, Gm6548, Gm6787, Gm7008, Gm7334, Gm9776, Gm9961, Gmip, Gnb1l, Gng13,
Gng14, Gng3, Gnl1, Gnl3l, Gnmt, Golga2, Gp5, Gpaa1, Gpam, Gpank1, Gpatch11, Gpbar1, Gpn2, Gpr153, Gpr180, Gpr75, Gpx4, Gramd2a, Grin3b, Gss, Gstcd, Gsto2, Gstp1, Gtf2f1, Gtf2h5,
Gtf2ird1, Gtpbp2, Guca1b, Gucy2g, Gzmm, H1f0, H1f1, H1f2, H1f3, H1f4, H1f5, H2-D1, H2-DMa, H2-K1, H2-L, H2-Q4, H2-T11-ps, H2-T23, H2ac11, H2ac12, H2ac13, H2ac19, H2ac20, H2ac21, H2ac4,
H2ac6, H2ac7, H2ac8, H2ax, H2bc11, H2bc12, H2bc13, H2bc21, H2bc3, H2bc4, H2bc6, H2bc7, H2bc8, H2bc9, H3c1, H3c10, H3c11, H3c2, H3c3, H3c4, H3c6, H3c7, H4c1, H4c11, H4c17,
H4c18, H4c4, H4c9, Haao, Hacd3, Hagh, Hal, Hamp, Hamp2, Has3, Haus3, Hax1, Hccs, Hcfc1, Hdgfl2, Hdlbp, Heatr3, Heatr5b, Hectd4, Helz2, Hes6, Hexb, Hexim1, Hgh1, Hgs,
Higd1a, Higd1b, Higd2a, Hip1r, Hmces, Hmga1, Hmga1b, Hmgb3, Hmgcl, Hmgn2, Hmgxb3, Hmox2, Hnrnpa1, Hnrnpc, Hnrnpll, Hnrnpm, Hnrnpul2, Homez, Hoxb13, Hoxc5, Hp1bp3, Hprt1, Hs6st1, Hsd17b10, Hsd17b8,
Hsp90aa1, Hspa8, Hspb9, Htatsf1, Htra4, Huwe1, Hyou1, Hypk, Iah1, Iars1, Icam5, Id2, Idh3g, Ier2, Ier3, Ifi30, Ifnar1, Ifrd1, Ifrd2, Igf2r, Ikbkg, Il11ra1, Il17c, Il17ra, Il18r1,
Il20rb, Il4i1, Ilkap, Ilrun, Impact, Impdh2, Inafm1, Ing4, Inka1, Ino80c, Inpp5k, Ints11, Ints12, Ints2, Ints5, Ints6l, Ip6k1, Ipo4, Ippk, Irf9, Isca1, Itch, Itfg2, Itga5, Itih3,
Itpka, Itpr3, Jdp2, Jpt1, Jpt2, Jpx, Jund, Kantr, Kat2a, Kat2b, Kat8, Kcnd1, Elk1, Kcnk7, Kctd20, Kctd5, Kdelr3, Kdm4b, Kdm5a, Kdm5d, Kdm6a, Kdm6b, Keap1, Khdc4, Khnyn,
Kidins220, Kif11, Kif21b, Kif22, Kif4, Kifc5b, Kiss1r, Klc1, Klc4, Klf7, Klhdc3, Klhdc8b, Klhdc9, Klhl12, Klhl15, Klhl17, Kmt2a, Kmt2e, Kpna4, Krit1, Krtcap3, L2hgdh, Lage3, Lamp2, Las1l,
Lcat, Lclat1, Lct, Dld, Ldlrap1, Lenep, Lgals4, Lgals6, Lhb, Llgl2, Lmf1, Lnpep, Lonp1, Lpcat1, Lpin2, Lrch3, Lrg1, Lrmda, Lrpprc, Lrrc73, Lrrd1, Lrrn4cl, Lsm11, Lsm2, Ltb4r2,
Luc7l, Luc7l2, Luc7l3, Ly6e, Ly6g5b, Lzts2, Macrod1, Macroh2a3, Mad2l1, Mad2l1bp, Maea, Magee1, Bap1, Magt1, Mamdc4, Man2a1, Manba, Map2k2, Map2k3, Map2k3os, Mapk14, Mapk8ip3, Mapkap1, Marcksl1, Mbd3,
Mbd6, Mccc2, Mcfd2, Mcts1, Mdp1, Mea1, Med12, Med14, Med20, Meiob, Memo1, Metrn, Mettl28, Mettl3, Mettl4, Mex3d, Mfsd2b, Mfsd6, Mid1ip1, Midn, Mief1, Mif4gd, Minpp1, Mipol1, Mir106b,
Mir1224, Mir126a, Mir1306, Mir141, Mir144, Mir186, Mir1900, Mir191, Mir192, Mir1934, Mir1938, Mir194-2, Mir195a, Mir219a-2, Mir21a, Mir25, Mir3061, Mir3062, Mir3064, Mir3076, MIR3096, Mir3100, Mir3107, Mir3112, Mir320,
Mir322, Mir343, Mir351, Mir423, Mir425, Mir451a, Mir486, Mir497, Mir503, Mir503hg, Mir5107, Mir5114, Mir5119, Mir5131, Mir5133, Mir671, Mir677, Mir704, Mir719, Mir877, Mir93, Mirlet7a-1, Mirlet7b, Mirlet7c-2, Mirlet7f-1,
Mlh3, Mlst8, Mmp14, Mmp23, Mnmip1, Mon1a, Morn2, Mospd1, Mov10, Mpc1, Mpc1l, Mpdu1, Mphosph8, Mphosph9, Mpnd, Mpv17, Mpz, Mre11a, Mrm1, Mrpl12, Mrpl14, Mrpl2, Mrpl24, Mrpl28, Mrpl33,
Mrpl41, Mrpl43, Mrpl53, Mrps10, Mrps16, Mrps18a, Mrps26, Mrps6, Msantd2, Msh2, Msl3, Msmp, Msn, Msrb1, Msto1, Mta2, Mta3, Mtarc1, Mtch1, Mtcp1, Mterf3, Mtf1, Mtfmt, Mtfr2, Mtg2,
Mtrfr, Mttp, Mustn1, Mvp, Mybpc3, Mydgf, Myl12a, Myl12b, Mylip, Myo15a, Myo1c, Myo1f, Mypop, Mzb1, Mzt1, Naa10, Nacad, Nadk, Naprt, Nat10, Nat14, Nat9, Ncaph, Ncbp2, Ncbp2as2,
Nckipsd, Ncoa3, Ndufa1, Ndufa11, Ndufa12, Ndufa13, Ndufb11, Ndufv2, Necab3, Neil1, Nek4, Neurl4, Nfkbia, Nfkbil1, Nfrkb, Nfu1, Nfx1, Nherf1, Niban1, Niban3, Nisch, Nkiras2, Nkrf, Nlgn3, Nme2,
Nme4, Noa1, Noc4l, Nol10, Nolc1, Nono, Nop16, Nop2, Noxo1, Npb, Npff, Npm3, Nppa, Cnp, Nras, Nrbf2, Nrm, Nrn1l, Nsa2, Nsrp1, Nsun4, Nt5dc2, Ntf5, Nthl1, Ntmt1,
Ntn3, Ntng2, Nuak1, Nudt17, Nudt18, Nudt8, Nufip2, Nup42, Nup58, Nxf1, Ocrl, Ofd1, Ogdh, Ogg1, Ogt, Optc, Or52w1, Orai1, Orai3, Orm2, Osbpl2, Otub1, Otud5, Oxld1, P4hb,
Pabir2, Pabpc4, Pabpn1, Pacc1, Pacs1, Pafah1b1, Pam16, Pank4, Papolg, Paqr6, Pard6a, Park7, Parp6, Parvg, Patz1, Pbdc1, Pbx2, Pcbp1, Pcif1, Pck2, Pcp2, Pcsk4, Pcyox1, Pcyox1l, Pcyt2,
Pdcd2, Pdcd7, Pde6g, Pdhb, Pdia3, Pdia6, Pdk3, Pdlim5, Pdpk1, Pdxk-ps, Pdzd11, Pea15a, Pex11b, Pex6, Pfdn6, Pgam2, Pgap3, Pgap6, Pgbd1, Pigf, Pgk1, Pgls, Pglyrp1, Pgp, Pgrmc1,
Pgrmc2, Phf1, Phf14, Phf6, Phf7, Phf8, Phka2, Pi4ka, Pif1, Pigl, Pigo, Pigq, Pim2, Pisd, Pja1, Pkmyt1, Pknox1, Pla2g4f, Plcl2, Plcxd1, Plekhm2, Plekhn1, Plekho2, Plk3, Plod1,
Plpp5, Plscr3, Pmf1, Pmpca, Pnkp, Pnldc1, Pnma1, Pnp, Pnpla7, Pnrc2, Pofut4, Poglut2, Pold4, Poldip2, Polh, Poln, Polr2a, Polr2b, Polr2j, Polr2k, Polr3d, Polr3k, Pomp, Pomt1, Porcn,
Ppard, Ppib, Ppifos, Ppm1a, Ppp1ca, Ppp1r12a, Ppp1r1b, Ppp1r21, Ppp1r27, Ppp1r3f, Ppp2r1a, Ppp2r2a, Ppp2r5a, Ppp2r5d, Ppp2r5e, Ppp3cb, Ppp4c, Ppp4r1, Ppp4r3a, Ppp5c, Ppt2, Pqbp1, Praf2, Pram1, Prdm9,
Prdx4, Prkag1, Prkar2a, Prkcd, Prkce, Pkd1, Prkd2, Prkx, Prodh, Prpf3, Prpf38b, Prpf4b, Prps1l3, Prpsap1, Prr12, Prr22, Prr29, Prr3, Prrc2a, Prrg1, Prss53, Cap1, Prxl2a, Psen2, Psmb1,
Psmb4, Psmb8, Psmc3ip, Psmc5, Psmd2, Psmg4, Psors1c2, Pspn, Ptdss1, Pten, Ptger1, Ptma, Ptpa, Ptpn11, Ptpn23, Ptpn7, Ptpra, Ptprcap, Ptprv, Ptrh1, Purb, Pwp2, Pxylp1, Pycr2, Pycr3,
Pygl, Pygo2, Pym1, Qki, Qsox1, R3hdm4, Rab10, Rab11fip3, Rab3d, Rab5a, Rab9, Rabgef1, Rac3, Ralbp1, Ralgapa1, Ramacl, Ranbp3, Rangrf, Rap1gds1, Rap2c, Rapgefl1, Rasd1, Rasl10a, Rb1cc1, Rbbp7,
Rbfa, Rbis, Rbm10, Rbm14, Rbm26, Rbm3, Rbm3os, Rbm4, Rbm4b, Rbm5, Rbm6, Rbm7, Rbmx, Rbx1, Rc3h1, Rcc2, Rcor1, Reep2, Reep6, Retsat, Rev1, Rex1bd, Rexo4, Rfesd, Rftn1,
Rfx3, Rgl2, Rgp1, Rgs19, Rhbdd1, Rhbdd3, Rhbdf2, Rhoa, Rhot1, Rhot2, Rilp, Rin1, Rinl, Riok1, Ripk1, Ripk3, Rlim, Rnaseh2b, Rnaset2a, Rnf113a1, Rnf151, Rnf181, Rnf19a, Rnf225, Rnf34,
Rnf8, Rnft1, Rnpc3, Rnps1, Ropn1l, Rpf2, Rpl10, Rpl10a, Rpl36, Rpl36a, Rpl41, Rpl7l1, Rpp21, Rprd2, Rps11, Rps6ka2, Rpusd1, Rpusd4, Rrp1b, Rrp36, Rsph3a, Rsph3b, Rsph6a, Rsph9, Rtf1,
Rusc1, Rxrb, S1pr4, Sac3d1, Sack1e, Safb, Safb2, Samd1, Samd8, Sanbr, Sap30l, Sapcd1, Sapcd2, Sar1a, Sars1, Sart1, Sbf1, Scaf8, Scamp3, Scand1, Scaper, Scarna6, Sccpdh, Scfd1, Scg5,
Scly, Sdhc, Sdhd, Sdr39u1, Sec14l2, Sec16a, Sec24a, Sec24c, Secisbp2, Selenoh, Senp3, Senp5, Septin2, Serac1, Serinc4, Serinc5, Serpinb6a, Serpinc1, Sesn2, Set, Setdb2, Sf3b2, Sf3b4, Sf3b6, Sfmbt1,
Sft2d1, Sgo1, Sgsm2, Sh2b2, Sh2b3, Sh3tc2, Sh3yl1, Shd, Shf, Shld2, Siah1b, Sik1, Simc1, Sipa1, Sir2l1, Sirt1, Sirt7, Six5, Slc10a3, Slc16a11, Slc17a9, Slc22a21, Slc25a10, Slc25a15, Slc25a17,
Slc25a18, Slc25a2, Slc25a22, Slc25a30, Slc25a34, Slc25a38, Slc25a39, Slc25a41, Slc25a43, Slc25a5, Slc25a53, Slc29a2, Slc2a4rg-ps, Slc30a6, Slc35a2, Slc35d2, Slc35e2, Slc35h1, Slc37a1, Slc38a12, Slc39a14, Slc39a2, Slc39a5, Slc39a6, Slc39a7,
Slc40a1, Slc44a4, Slc50a1, Rft1, Slc52a2, Slc5a3, Slc61a1, Slc66a1, Slc72a1, Slc7a3, Slfnl1, Smchd1, Smdt1, Smg5, Smim48, Smurf2, Snap29, Snapc4, Snhg15, Snora24, Snora28, Snora2b, Snora31, Snora34, Snora41, Snora43,
Snora44, Snora61, Snora62, Snora64, Snora68, Snora69, Snora70, Snora75, Snord104, Snord11, Snord12, Snord15b, Snord16a, Snord1a, Snord22, Snord23, Snord37, Snord42a, Snord47, Snord52, Snord53, Snord57, Snord61, Snord65, Snord69,
Snord83b, Snord91a, Snord92, Snord99, Snrpg, Snx12, Snx6, Snx9, Soat2, Acat2, Socs7, Sod2, Son, Sos1, Sox15, Spaca4, Spag4, Spag5, Spag7, Spast, Spats2, Spcs1, Spdya, Spdyaos, Spem1, Spib,
Spmip1, Spmip10, Spryd7, Spsb2, Sptan1, Sqstm1, Srbd1, Add1, Srpk1, Srpk3, Srpra, Srrm2, Srsf3, Ssr4, Ssu72, St3gal3, St6galnac6, Stag2, Star, Stard3, Steep1, Stimate, Stk24, Stk25, Stk38,
Stkld1, Strn, Stt3b, Stub1, Stx12, Stx5a, Sumf2, Sumo1, Supt3, Supt4a, Supv3l1, Surf1, Surf2, Surf4, Surf6, Suv39h1, Swi5, Syap1, Syncrip, Syne4, Synrg, Tab1, Taf11, Taf12, Taf13,
Taf2, Taf4, Taf8, Tagln, Taok1, Tapbp, Tarbp2, Tas1r3, TAZ, Tbc1d10a, Tbc1d10c, Tbc1d22b, Tbc1d25, Tbc1d5, Tbcc, Tbce, Tbk1, Tbl3, Tbrg4, Tceal9, Tceanc, Tcirg1, Tcta, Tctn2, Tdp1,
Tdp2, Tdrd3, Tedc2, Tektip1, Telo2, Tent4a, Tesmin, Tex19.2, Tex22, Tex30, Tex52, Tex54, Tfb1m, Tfe3, Tgds, Tgfb1i1, Tgfbrap1, Tgoln1, Tgoln2, Thada, Thoc2, Thoc5, Thoc6, Thtpa, Ticam1,
Tigd3, Timm17b, Timm8a1, Timm8b, Timmdc1, Tiparp, Tjap1, Tkt, Tm7sf2, Tm9sf2, Tmc4, Tmcc2, Tmco4, Tmem120b, Tmem125, Tmem132a, Tmem150a, Tmem150cos, Tmem164, Tmem179b, Tmem183a, Tmem190, Tmem200b, Tmem208, Tmem217,
Tmem223, Tmem230, Tmem238, Tmem240, Tmem250, Tmem253, Tmem267, Tmem269, Tmem63b, Tmem70, Tmem79, Tmem88, Tmem97, Tmf1, Tmod4, Tmtc4, Tnfaip2, Tnfrsf12a, Tnfrsf25, Tnfrsf4, Tnnt1, Tnpo2, Tnrc6c, Tomm22, Tomm34,
Topors, Tor1aip1, Tor1aip2, Tor1b, Tpi1, Traf4, Trap1, Trappc12, Trappc2, Treml2, Trim11, Trim13, Trim17, Trim3, Trim39, Trim65, Trim72, Trmt10a, Trmt44, Trnau1ap, Trp53cor1, Trp53i13, Tsacc, Tsc2, Tspo2,
Tsr1, Tssk4, Tssk6, Tstd1, Ttc16, Ttc22, Ttc27, Ttc28, Ttc36, Ttc38, Ttc7, Ttc9c, Ttll3, Tuba1c, Tubb4b, Tubgcp6, Tulp4, Tusc2, Tut1, Twnk, Txnrd2, Tzmp1, U2af1, Uap1l1, Uba1,
Uba5, Ubac2, Ubap1l, Ubc, Ube2a, Ube2c, Ube2d-ps, Ube2e1, Ube2frt, Ube2g2, Ube2q1, Uba52, Ubl4a, Ubl5, Ubl7, Ubtf, Uck1, Uckl1, Uckl1os, Ufsp1, Uggt1, Uhrf1, Ulk1, Ulk2, Ulk3,
Unc119, Unc13d, Unc5cl, Upf3b, Uqcc2, Uqcr11, Uqcrb, Urgcp, Usp21, Usp27x, Usp33, Usp4, Usp46, Usp9x, Utp14a, Utp15, Uty, Uxt, Vamp2, Vamp5, Vapa, Vars1, Vars2, Vav1, Vbp1,
Vcl, Vcpkmt, Vdac1, Vegfb, Vma12, Vma21, Vmac, Vps28, Vps39, Vps8, Vwa7, Wars1, Was, Washc1, Wdr12, Wdr13, Wdr24, Wdr25, Wdr4, Wdr44, Wdr46, Wdr55, Wdr5b, Wdr74, Wdr83,
Wdr90, Wfikkn1, Whr1, Wipf2, Wipi2, Wnk4, Wtap, Xlr3a, Xlr3b, Xlr3c, Xlr4a, Xlr4b, Xlr4c, Xpo5, Rad51, Xrcc6, Yipf4, Yipf6, Yju2, Yod1, Yrdc, Ythdf3, Zbtb12, Zbtb14, Zbtb18,
Zbtb22, Zbtb3, Zbtb7b, Zbtb9, Zc3h10, Zc3h13, Zc3hav1l, Zcchc9, Zdhhc14, Zdhhc16, Zdhhc4, Zdhhc9, Zer1, Zfand3, Zfp1006, Zfp112, Zfp119a, Zfp119b, Zfp13, Zfp160, Zfp182, Zfp213, Zfp219, Zfp229, Zfp236,
Zfp251, Zfp266, Zfp275, Zfp280c, Zfp316, Zfp318, Zfp322a, Zfp346, Zfp36l2, Zfp397, Zfp410, Zfp414, Zfp426, Zfp457, Zfp51, Zfp523, Zfp526, Zfp53, Zfp593os, Zfp598, Zfp61, Zfp646, Zfp653, Zfp668, Zfp703,
Zfp710, Zfp740, Zfp760, Zfp764l1, Zfp768, Zfp800, Zfp81, Zfp82, Zfp866, Zfp959, Zfp963, Zfp994, Zfx, Zfyve16, Zglp1, Zic5, Zkscan17, Zmat1, Zmiz2, Zmynd10, Znhit2, Zscan21, Zzz3
